Organism: Canis lupus familiaris
Source: Gene Ontology annotations
Aspect: molecular function
Evidence codes: IBA biological aspect of ancestor; IEA electronic annotation

Genes annotated directly (6):
- SPRY4 (sprouty RTK signaling antagonist 4): enables, IBA; IEA
- CDKN1A: enables, IBA; IEA
- SPRY2 (sprouty RTK signaling antagonist 2): enables, IBA
- PRKRIP1 (PRKR interacting protein 1): enables, IBA; IEA
- SPRY1 (sprouty RTK signaling antagonist 1): enables, IBA
- SPRY3 (sprouty RTK signaling antagonist 3): enables, IBA

Genes annotated directly: enables, IEA (13):
ANKLE2 CAMK2N1 CAMK2N2 DUS2 MBIP NCK1 NOLC1 QARS1 SH3BP5 SH3BP5L SMCR8 SOCS3 TRIB3

Further genes annotated to more specific terms (33):
ATAD3A CASP3 CAV1 CDKN1B CDKN1C CDKN2B CDKN2C CDKN2D CEP43 CIT HEXIM2 HSPA5 IBTK INCA1 INKA1 INKA2 LRP6 MACROH2A1 PKIA PPEF2 PREX1 PRKAG2 PRKAR1A PRKAR1B PRKAR2A
PRKAR2B PTPRB PTPRC RAB13 RASIP1 RPTOR SPRED1 SPRED2

GO term: protein kinase inhibitor activity
Binds to and stops, prevents or reduces the activity of a protein kinase.
Identifier: GO:0004860
Parent terms: is a kinase inhibitor activity; is a protein kinase regulator activity
Child terms with annotated genes: protein serine/threonine kinase inhibitor activity (32); protein tyrosine kinase inhibitor activity (5)
